Acute Intermittent Porphyria
Homo sapiens, Harmonizome dataset DisGeNET Gene-Disease Associations

Link: https://www.disgenet.org/browser/0/1/0/C0162565
Set type: disease
Association: gene-disease associations curated from genetic association studies
Measurement: genetic association by data aggregation from genome-wide association and other genetic association studies

Genes (94):
H2AX SCT PRSS1 MVD FECH CAT LTBR CALCA IFNA13 PKD1 TGFB1 IFNA1 TFPI2 SPINK1 MS4A1 CYP3A5 LOC105379528 CRP THY1 HLA-A LOC102724971 PLAT LOC102723407 NGF HSPE1
MST1 HLA-E KRT20 ENO1 TP53 DOCK3 CTLA4 TGM2 LTA FCRL3 TLR2 NTRK1 IL33 ALAS1 UROD ALAS2 TLR4 MED1 SMUG1 DPAGT1 IDO1 ABCF1 HMBS CFTR B2M
PPOX FOXP3 TNF CPOX CA2 PDPN PPBP POMC PEBP1 HLA-DRB1 MMRN1 TLR9 IL10 IL13 AMY2A CYP2D6 IL22 DEGS1 CELA1 APOA2 GC KNTC1 MT-ATP8 ARSA SST
PPIG KCNA3 CCR2 LAIR1 IL21 CD274 LILRB1 SLC15A2 CXCL8 MGST3 AIP ALAD CXCR5 PTX3 KRAS SMAD4 CYP4F3 CALCB SKI
